Organism: Homo sapiens
Source: miEAA, NPInter mature

microRNAs (1):
hsa-miR-3908

microRNA set: RP11-983P16
